2,4-dienoyl-CoA reductase (NADPH) activity
Candida albicans SC5314, Gene Ontology annotations

Catalysis of the reactions: a 4,5-saturated-(2E)-enoyl-CoA + NADP+ = a (2E,4E)-dienoyl-CoA + H+ + NADPH, and a (2E,4Z)-dienoyl-CoA + H+ + NADPH = a 4,5-saturated-(2E)-enoyl-CoA + NADP+.

Identifier: GO:0008670
Parent terms: is a oxidoreductase activity, acting on the CH-CH group of donors, NAD or NADP as acceptor
Aspect: molecular function
Evidence codes: IBA biological aspect of ancestor; IEA electronic annotation

Genes annotated directly (2):
- CAALFM_C102270CA (uncharacterized protein): enables, IEA; IBA
- SPS20 (Sps20p): enables, IBA
